GO term: ceramide biosynthetic process
Species: Candida dubliniensis CD36
Database: Gene Ontology annotations
Description: The chemical reactions and pathways resulting in the formation of ceramides, any N-acylated sphingoid.
Identifier: GO:0046513
Synonyms: ceramide anabolism; ceramide biosynthesis; ceramide formation; ceramide synthesis
Parent terms: is a ceramide metabolic process; is a sphingolipid biosynthetic process
Aspect: biological process
Evidence codes: IEA electronic annotation

Genes annotated directly (1):
- LAC1 (Lac1p): acts upstream of or within, IEA
